Organism: Sus scrofa
Source: Gene Ontology annotations
Aspect: biological process
Evidence codes: IEA electronic annotation

Genes annotated directly: involved in, IEA (6):
- CNTFR (ciliary neurotrophic factor receptor)
- IL11 (interleukin 11)
- IL11RA (interleukin 11 receptor subunit alpha)
- IL6R (interleukin 6 receptor)
- IL6ST (interleukin 6 cytokine family signal transducer)
- JAK1 (Janus kinase 1)

GO term: interleukin-11-mediated signaling pathway
The series of molecular signals initiated by the binding of interleukin-11 to its receptor on the surface of a target cell, and ending with the regulation of a downstream cellular process, e.g. transcription.
Identifier: GO:0038154
Synonyms: IL-11-mediated signaling pathway; interleukin-11-mediated signalling pathway
Parent terms: is a cytokine-mediated signaling pathway
